Organism: Pseudomonas aeruginosa PAO1
Source: Gene Ontology annotations
Aspect: molecular function
Evidence codes: IBA biological aspect of ancestor; IEA electronic annotation

Genes annotated directly (1):
- purH: enables, IEA; IBA

GO term: IMP cyclohydrolase activity
Catalysis of the reaction: IMP + H2O = 5-formamido-1-(5-phosphoribosyl)imidazole-4-carboxamide.
Identifier: GO:0003937
Parent terms: is a cyclohydrolase activity
